nuclear migration
Dictyostelium discoideum, Gene Ontology annotations

The directed movement of the nucleus to a specific location within a cell.

Identifier: GO:0007097
Synonyms: establishment of position of nucleus; nuclear movement; nuclear positioning; nucleus migration; nucleus positioning; positioning of nucleus
Parent terms: is a intracellular transport; is a nucleus localization; is a establishment of organelle localization
Child terms with annotated genes: nuclear migration along microtubule (3)
Aspect: biological process
Evidence codes: IBA biological aspect of ancestor

Genes annotated directly (1):
- dhcA (cytoplasmic dynein heavy chain): involved in, IBA

Further genes annotated to more specific terms (3):
arpA, dynB, DDB_G0292450
